Organism: Bos taurus
Source: Gene Ontology annotations
Aspect: biological process
Evidence codes: IBA biological aspect of ancestor; IEA electronic annotation; ISS sequence or structural similarity

Genes annotated directly (2):
- CCL5 (C-C motif chemokine ligand 5): involved in, ISS; IBA; IEA
- CXCL17 (C-X-C motif chemokine ligand 17): involved in, ISS; IEA

Genes annotated directly: involved in, IEA (31):
- ACKR1 (atypical chemokine receptor 1)
- ACKR2 (atypical chemokine receptor 2)
- ACKR4 (atypical chemokine receptor 4)
- ARRB2 (arrestin beta 2)
- CCR1 (C-C motif chemokine receptor 1)
- CCR10 (C-C motif chemokine receptor 10)
- CCR2 (C-C motif chemokine receptor 2)
- CCR3 (C-C motif chemokine receptor 3)
- CCR4 (C-C motif chemokine receptor 4)
- CCR5 (C-C motif chemokine receptor 5)
- CCR6 (C-C motif chemokine receptor 6)
- CCR7 (C-C motif chemokine receptor 7)
- CCR8 (C-C motif chemokine receptor 8)
- CCR9 (C-C motif chemokine receptor 9)
- CCRL2 (C-C motif chemokine receptor like 2)
- CX3CR1 (C-X3-C motif chemokine receptor 1)
- CXCL11 (C-X-C motif chemokine ligand 11)
- CXCR1 (chemokine (C-X-C motif) receptor 1)
- CXCR2 (C-X-C motif chemokine receptor 2)
- CXCR3 (C-X-C motif chemokine receptor 3)
- CXCR5 (C-X-C motif chemokine receptor 5)
- CXCR6 (C-X-C motif chemokine receptor 6)
- FOXC1 (forkhead box C1)
- GNAI1 (G protein subunit alpha i1)
- GPR25 (G protein-coupled receptor 25)
- GPR75 (G protein-coupled receptor 75)
- LOC112443512 (atypical chemokine receptor 2)
- LOC529196 (C-C chemokine receptor type 1-like)
- MAS1 (MAS1 proto-oncogene, G protein-coupled receptor)
- PTK2B (protein tyrosine kinase 2 beta)
- XCR1 (X-C motif chemokine receptor 1)

Genes annotated directly: involved in, IBA (12):
- LOC616364 (C-C motif chemokine 3)
- CXCL9 (C-X-C motif chemokine ligand 9)
- TFF2 (trefoil factor 2)
- CCL8 (chemokine (C-C motif) ligand 8)
- CCL4 (C-C motif chemokine ligand 4)
- CCL3 (chemokine (C-C motif) ligand 3)
- LOC100297044 (C-C motif chemokine 14)
- CCL21 (C-C motif chemokine ligand 21)
- LOC504773 (regakine 1)
- P80343
- XCL2 (chemokine (C motif) ligand 2)
- LOC508666 (C-C motif chemokine 23)

Genes annotated directly: involved in, IBA; IEA (4):
CCL11 CCL2 CCL26 CXCL10

Further genes annotated to more specific terms (14):
- A0A3Q1MPC7
- A0AAA9TJD5
- CIB1 (calcium and integrin binding 1)
- CXCR4 (C-X-C motif chemokine receptor 4)
- ENTREP1 (endosomal transmembrane epsin interactor 1)
- JAK2 (Janus kinase 2)
- LYN (LYN proto-oncogene, Src family tyrosine kinase)
- MPL (MPL proto-oncogene, thrombopoietin receptor)
- OXSR1 (oxidative stress responsive kinase 1)
- RBM15 (RNA binding motif protein 15)
- SH2B3 (SH2B adaptor protein 3)
- THPO (thrombopoietin)
- WBP1L (WW domain binding protein 1 like)
- WNK1 (WNK lysine deficient protein kinase 1)

GO term: chemokine-mediated signaling pathway
The series of molecular signals initiated by a chemokine binding to its receptor on the surface of a target cell, and ending with the regulation of a downstream cellular process, e.g. transcription.
Identifier: GO:0070098
Synonyms: chemokine-mediated signalling pathway
Parent terms: is a G protein-coupled receptor signaling pathway; is a cytokine-mediated signaling pathway; part of cellular response to chemokine
Child terms with annotated genes: chemokine (C-C motif) ligand 5 signaling pathway (1); chemokine (C-C motif) ligand 19 signaling pathway (1); chemokine (C-C motif) ligand 21 signaling pathway (2); chemokine (C-X-C motif) ligand 12 signaling pathway (6); C-X-C chemokine receptor CXCR4 signaling pathway (5); thrombopoietin-mediated signaling pathway (6)
